microRNA set: collagen type V trimer (GO:0005588)
Species: Mus musculus
Database: miEAA, GO Annotations indirect mature

microRNAs (1):
mmu-miR-29b-3p
